# sumo binding

Organism: Homo sapiens
Source: Harmonizome dataset GO Molecular Function Annotations 2015
Set type: molecular function

Interacting selectively and non-covalently with the small ubiquitin-like protein SUMO. (Gene Ontology, GO_0032183)

Genes (12):
USPL1 CBX4 TOLLIP SIMC1 TDG RNF111 SOBP HERC2 USP25 CASP8AP2 PML RNF4

Link: http://amigo.geneontology.org/amigo/term/GO:0032183
